Organism: Homo sapiens
Source: miEAA, miRPathDB GO Biological process mature

microRNAs (17):
hsa-miR-5681b, hsa-miR-199a-3p, hsa-miR-18a-3p, hsa-miR-200a-3p, hsa-miR-638, hsa-miR-22-3p, hsa-miR-324-5p, hsa-miR-34a-5p, hsa-miR-125a-5p, hsa-miR-10a-5p, hsa-miR-34a-3p, hsa-miR-27a-3p, hsa-miR-3177-3p, hsa-miR-615-3p, hsa-miR-944, hsa-let-7b-5p, hsa-miR-125b-5p

microRNA set: ribose phosphate metabolic process
